Organism: Mus musculus
Source: Mouse Genome Informatics, Mammalian Phenotype annotations of single-gene genotypes

Genes whose perturbation gives this phenotype (4):
- Efemp2 (epidermal growth factor-containing fibulin-like extracellular matrix protein 2): Efemp2<tm1.2Hiya>/Efemp2<tm1.2Hiya> PMID:20019329
- H2ax (H2A.X variant histone): H2ax<tm1Nus>/H2ax<tm1Nus> PMID:19377486
- Id1 (inhibitor of DNA binding 1, HLH protein): Id1<tm1Zhu>/Id1<tm1Zhu> PMID:17717145
- S1pr1 (sphingosine-1-phosphate receptor 1): S1pr1<tm1Rlp>/S1pr1<tm1Rlp> PMID:22975327

Phenotype: increased vascular endothelial cell apoptosis
increase in the timing or the number of vascular endothelial cells undergoing programmed cell death
Identifier: MP:0020321
Parent terms: is a abnormal vascular endothelial cell apoptosis
